WP561 Heme Biosynthesis
Homo sapiens, miEAA, miRWalk Pathways mature

microRNAs (20):
- hsa-miR-30a-5p
- hsa-miR-361-5p
- hsa-miR-1301-3p
- hsa-miR-29b-2-5p
- hsa-miR-375-3p
- hsa-miR-142-3p
- hsa-miR-92b-3p
- hsa-miR-484
- hsa-miR-10b-5p
- hsa-miR-30c-5p
- hsa-miR-124-3p
- hsa-miR-19b-3p
- hsa-miR-98-5p
- hsa-miR-25-3p
- hsa-miR-222-3p
- hsa-miR-423-3p
- hsa-miR-937-3p
- hsa-miR-1-3p
- hsa-miR-15b-5p
- hsa-miR-16-5p
